# Orf virus ORF067 uracil DNA glycosidase

Organism: Homo sapiens
Source: Enrichr library Virus-Host PPI P-HIPSTer 2020
Set type: human proteins that interact, or are predicted to interact, with a virus or viral protein
Resource: http://phipster.org/

Genes (38):
- RALA (RAS like proto-oncogene A)
- GRB2 (growth factor receptor bound protein 2)
- SLC26A3 (solute carrier family 26 member 3)
- RB1 (RB transcriptional corepressor 1)
- PAICS (phosphoribosylaminoimidazole carboxylase and phosphoribosylaminoimidazolesuccinocarboxamide synthase)
- RAD23B (RAD23 nucleotide excision repair protein B)
- FN1 (fibronectin 1)
- SUMO1 (small ubiquitin like modifier 1)
- PSMD4 (proteasome 26S subunit ubiquitin receptor, non-ATPase 4)
- VCAM1 (vascular cell adhesion molecule 1)
- MSN (moesin)
- SUMO2 (small ubiquitin like modifier 2)
- PKM (pyruvate kinase M1/2)
- CSNK2A1 (casein kinase 2 alpha 1)
- YWHAQ (tyrosine 3-monooxygenase/tryptophan 5-monooxygenase activation protein theta)
- ELAVL1 (ELAV like RNA binding protein 1)
- RAB23 (RAB23, member RAS oncogene family)
- UBD (ubiquitin like modifier D)
- RAB27B (RAB27B, member RAS oncogene family)
- HSP90AA1 (heat shock protein 90 alpha family class A member 1)
- EGFR (epidermal growth factor receptor)
- ILK (integrin linked kinase)
- TRIM28 (tripartite motif containing 28)
- YWHAH (tyrosine 3-monooxygenase/tryptophan 5-monooxygenase activation protein eta)
- UBC (ubiquitin C)
- SFN (stratifin)
- STAT3 (signal transducer and activator of transcription 3)
- YWHAG (tyrosine 3-monooxygenase/tryptophan 5-monooxygenase activation protein gamma)
- NDUFA9 (NADH:ubiquinone oxidoreductase subunit A9)
- TARS1 (threonyl-tRNA synthetase 1)
- YWHAE (tyrosine 3-monooxygenase/tryptophan 5-monooxygenase activation protein epsilon)
- RBL2 (RB transcriptional corepressor like 2)
- YWHAB (tyrosine 3-monooxygenase/tryptophan 5-monooxygenase activation protein beta)
- RAB27A (RAB27A, member RAS oncogene family)
- RBL1 (RB transcriptional corepressor like 1)
- HSP90AB1 (heat shock protein 90 alpha family class B member 1)
- YWHAZ (tyrosine 3-monooxygenase/tryptophan 5-monooxygenase activation protein zeta)
- EP300 (EP300 lysine acetyltransferase)
